Disease: congenital disorder of glycosylation If
Species: Rattus norvegicus
Database: Rat Genome Database disease ontology annotations
Description: A congenital disorder of glycosylation I that is characterized by psychomotor delay, seizures, failure to thrive, and cutaneous and ocular anomalies and has material basis in homozygous or compound heterozygous mutation in the MPDU1 gene on chromosome 17p13.
Identifier: DOID:0080558
Synonyms: CDG1F; CDG If; CDGIf; congenital disorder of glycosylation 1f; congenital disorder of glycosylation type 1F; congenital disorder of glycosylation, type IF
Parent terms: is a congenital disorder of glycosylation type I; is a autosomal recessive disease
Evidence codes: ISO sequence orthology

Genes annotated directly (1):
- Mpdu1 (mannose-P-dolichol utilization defect 1): ISO from CTD; ISO from OMIM; ISO from ClinVar PMID:11733564
